nuclear migration along microtubule
Homo sapiens, Gene Ontology annotations

The directed movement of the nucleus along microtubules within the cell, mediated by motor proteins.

Identifier: GO:0030473
Synonyms: microtubule cytoskeleton-dependent nuclear positioning; microtubule cytoskeleton-dependent nucleus positioning; microtubule-dependent nuclear positioning; microtubule-dependent nucleus positioning; microtubule-mediated nuclear migration; nuclear migration, microtubule-mediated
Parent terms: is a nuclear migration; is a organelle transport along microtubule
Child terms with annotated genes: nucleokinesis involved in cell motility in cerebral cortex radial glia guided migration (2)
Aspect: biological process
Evidence codes: IBA biological aspect of ancestor

Genes annotated directly: involved in, IBA (4):
ACTR1A ACTR1B DCTN2 TMEM201

Further genes annotated to more specific terms (2):
- SUN2 (Sad1 and UNC84 domain containing 2)
- SUN1 (Sad1 and UNC84 domain containing 1)
